# ZNF747 (zinc finger protein 747)

Organism: Homo sapiens
Source: ChEA3 tissue library, prostate
Content: genes co-expressed with the factor in samples of this tissue

Co-expressed genes (300):
ADPRHL1, ZNF764, EEF2KMT, ARMC5, AK1, ZNF205, RHBDD3, NLRX1, HDDC3, MPI, CYB5D2, NUBP2, EMC9, PELI3, MLST8, CENPBD1P, SNTA1, MCRIP2, HAGH, ZNF174, POLDIP2, SMCO4, ACADS, MID1IP1, ZDHHC4,
INCA1, SNUPN, TKFC, TLCD1, C14orf93, FAH, TMEM186, CDIPTOSP, ZC2HC1C, GAMT, PARD6A, TTLL1, DHRS4, ZNF497, EARS2, ITPK1, SLC25A11, OXLD1, SMIM10L2A, PCSK6, GATD3, RITA1, DEAF1, KCNE2, NBEAP3,
TUT1, ECI1, NIPSNAP1, RPS3AP2, BRD3OS, TUFM, PEX11G, RP11-266L9.4, NEURL4, MPDU1, RNF187, VPS51, SYNE4, MAPK8IP1, DNASE1L2, TMEM141, DIPK1B, POLR2E, C15orf61, NT5M, ASPHD1, UNC45A, RP11-27I1.4, ECH1, ZBTB45,
FAM174C, AKTIP, GRHPR, ST7, DGAT2, P3H4, ZNF48, ZNF32, GLTPD2, FAM86EP, RPP25L, MMP24OS, RP5-1028K7.3, FKBP4, MBD3, MBLAC1, RNF224, UBXN6, TLE6, SDSL, GABARAP, COQ9, TRPM2, GSTZ1, RPS10P5,
HSD17B1, ANGEL1, IVD, RP11-111F5.5, COMT, PRAC2, CENPBD2P, ABCC6P1, NUDT16L1, HOGA1, DIRAS1, NRL, DHRS13, NMRAL1, PYM1, DCAF11, L3MBTL2, LYPD8, SNRNP25, SLC50A1, LDHD, RAB3A, CDIP1, LIAT1, C11orf71,
ELMO3, RP11-475I24.9, C19orf73, ATXN7L3B, HINT2, FANCF, C16orf96, TMEM256, EEF1A2, OGFOD2, NUDT14, PRDX2, MED29, PRPH, RNF40, DNAAF19, GOLGA2P8, SLC39A3, RP11-195F19.5, WDR88, FECH, AARSD1, MAZ, ENHO, NLE1,
RAB26, MPP2, CSAG3, ALG1, DIS3L, METTL1, EMG1, RPL13, MB, ARPIN-AP3S2, POLR3H, ZNHIT2, CHMP6, TMEM187, WDR24, C9orf43, CYSRT1, ADCK2, APRT, ALKBH6, TEN1, KICS2, KDM8, NDUFV2P1, PAGR1,
COG8, KRT10-AS1, EXOC3L1, METTL26, SALL2, STUB1, ZNF883, NUDT22, TMEM258, RP11-677M14.5, MCAT, ACY1, GSC, ZNF232, NUTF2P2, RPS6KB2, RNF208, PRKD1, BEND3P3, MYL6B, ABCA17P, PNMA6A, CISD3, ZBED1, MSRB1,
RP11-104G3.2, PLEKHB1, ADSL, SNRPN, CHID1, NAXE, SURF1, SMIM10L2B, ACOT2, GTF2H2, MDP1, MKRN3, TGFBR3L, TUBBP5, YIF1B, B3GAT3, ANTXRL, UBFD1, CACFD1, APEH, MRPL46, FBXO16, ECHDC3, H3C6, CCDC78,
AC007325.4, ENKD1, CPT2, POP5, DNAAF8, CHST14, HSD3B7, BLVRB, SNAPC5, ZC3H10, TAF6L, OAZ2, PCCB, STK32C, POLL, BCL7C, DUS2, FLYWCH2, LRRC23, EBPL, PCSK4, FAM218A, GFER, DNAJA3, THAP7,
GCHFR, PMEL, FAM234A, PARP16, TRPT1, SCAND1, ATP6V0E2, SPNS1, FAM187A, TNFSF13, SLC46A1, CWC15, LRRC37A6P, MRM3, BSPRY, EOLA1, NTHL1, NOL12, SMIM10L1, THNSL1, C10orf95, CDK20, ZKSCAN2, WDR25, SLC34A3,
SYCE3, DYNLRB2, LBHD1, MED11, SRSF8, DDX28, SLC25A10, NAPRT, PFKM, TMEM191A, MYG1, SEPHS2, IL9RP3, ROGDI, SLC37A4, ESS2, PNPO, VMA12, FRAT1, MAGEF1, NKIRAS2, HAGHL, CBY1, SEZ6L2, FKBP8
